nuclear exosome focus
Schizosaccharomyces pombe, Gene Ontology annotations

An nuclear body involved in nuclear mRNA surveilllance. Contains at least Mmi1, or an ortholog of it, and the nuclear exosome.

Identifier: GO:1990251
Synonyms: Mmi1 nuclear focus
Parent terms: is a nuclear body
Aspect: cellular component
Evidence codes: IDA direct assay; IPI physical interaction

Genes annotated directly (9):
- iss10 (protein Iss10): is active in, IDA PMID:23980030
- dis3 (3'-5' exoribonuclease subunit Dis3): is active in, IDA PMID:20512112
- erh1 (protein erh1): is active in, IPI with mmi1 PMID:26942678
- pla1 (mRNA cleavage and polyadenylation specificity factor poly(A) polymerase Pla1): is active in, IDA PMID:20512112
- mmi1 (YTH family RNA-binding protein Mmi1): is active in, IDA (existence overlaps mitotic cell cycle phase) PMID:23980030
- pab2 (poly(A)-binding protein Pab2): is active in, IDA PMID:20512112
- iss1 (fip1-like pre-mRNA polyadenylation factor): is active in, IDA PMID:32101745
- red1 (protein Red1): is active in, IDA PMID:21317872; IDA (existence overlaps mitotic cell cycle phase) PMID:23980030
- rrp6 (exosome 3'-5' exoribonuclease subunit Rrp6): is active in, IDA PMID:20512112
